Organism: Homo sapiens
Source: Enrichr library Orphanet Augmented 2021
Set type: genes associated with a disease
Resource: http://www.orphadata.org/

Genes (101):
EDC4, ZNF768, CLUH, SNAPC4, TIMM44, TMEM161A, WDR5, DDX54, WDR24, SLC25A10, DDX49, TUFM, ISOC2, SLX9, SARS2, THAP4, MACROD1, U2AF2, SLC4A2, PTDSS2, ZNF598, MLST8, RCC1L, TOMM40, INTS1,
MRPL4, TMEM201, CHTF18, AARS1, AP3D1, POLRMT, KHSRP, SPINDOC, EIF3B, MRPL12, TTLL12, LMNB2, DVL1, SLC33A2, GPS1, DNAAF5, PPP5C, RANGAP1, GTF2F1, RUVBL2, PRPF19, CPSF1, PSMD3, FASN, CEP131,
USP5, ARFGAP1, CTU2, HGH1, SMG5, NCLN, PES1, WDR18, TELO2, SCRIB, TRAP1, FARSA, ZNF282, BOP1, SCAF1, SGTA, ATAD3A, LONP1, TRIM28, VARS1, ARMC6, NOC2L, TBL3, PRKCSH, NACC1,
DHX30, ZMYND19, GCN1, POLD1, DAZAP1, RECQL4, IRF2BP1, RABL6, KLC2, EIF4G1, ATP13A1, NELFB, MYBBP1A, DOHH, SMPD4, ZNF777, PTGES2, CYC1, LRRC45, MBD3, DHX37, LRFN4, POLD2, EEF2, KLHL17,
THOP1

Gene set: CODAS syndrome ORPHA:1458
